Compound: WAY-304975
Species: Homo sapiens
Database: Probes & Drugs

Targets (18):
- ATG4B (autophagy related 4B cysteine peptidase): biochemical pActivity 4.84
- CASP3 (caspase 3): biochemical pActivity 4.75
- HTT (huntingtin): biochemical pActivity 5.55
- LMNA (lamin A/C): biochemical pActivity 4.5
- NFKB1 (nuclear factor kappa B subunit 1): biochemical pActivity 5.33
- NFKB2 (nuclear factor kappa B subunit 2): biochemical pActivity 5.33
- NPC1 (NPC intracellular cholesterol transporter 1): biochemical pActivity 6.1
- PLA2G1B (phospholipase A2 group IB): biochemical pActivity 5.14
- RAB9A (RAB9A, member RAS oncogene family): biochemical pActivity 6.05
- RELA (RELA proto-oncogene, NF-kB subunit): biochemical pActivity 5.33
- RORC (RAR related orphan receptor C): biochemical pActivity 4.7
- SENP6 (SUMO specific peptidase 6): biochemical pActivity 4.84
- SENP7 (SUMO specific peptidase 7): biochemical pActivity 5.3
- SENP8 (SUMO peptidase family member, NEDD8 specific): biochemical pActivity 4.67
- SMN1 (survival of motor neuron 1, telomeric): biochemical pActivity 4.95
- TDP1 (tyrosyl-DNA phosphodiesterase 1): biochemical pActivity 4.5
- TP53 (tumor protein p53): biochemical pActivity 4.75
- TSHR (thyroid stimulating hormone receptor): biochemical pActivity 4.8
